PMID29671355-Compound-61
Homo sapiens, DGIdb

Targets (6):
- HDAC4 (histone deacetylase 4): TTD
- HDAC8 (histone deacetylase 8): TTD
- HDAC2 (histone deacetylase 2): TTD
- HDAC6 (histone deacetylase 6): TTD
- HDAC1 (histone deacetylase 1): TTD
- HDAC3 (histone deacetylase 3): TTD
